PMC2761008__F3
Homo sapiens, Harmonizome dataset PFOCR Pathway Figure Associations 2023

Cliques or near cliques from the cancer pathway related network Gp (Pathway Figure Optical Character Recognition, )

Study: PMC2761008
Link: https://pfocr.wikipathways.org/figures/PMC2761008__F3.html
Set type: pathway

Genes (34):
ACTG2 ATM BCL2L1 BGLAP BID CCN2 CCNB2 CDC7 CDK2 CST3 CSTB CTSB CTSD CTTN DDX56 FN1 FOS GRB2 ID2 ID4 LRP1 MCM3 MYLK RBL2 RPL31
RPL35A RUNX2 SKIL SMAD2 SYNJ2 TGFB1 TGFB2 THBS1 XRCC6
